Organism: Homo sapiens
Source: DisGeNET, all sources
Class: Disease or Syndrome

Score below 0.1, mostly text-mined (14):
VEGFA, VLDLR, AMD1, AMD1P2, ANG, CD34, CCN2, HIF1A, IRS1, MYP2, SERPINE1, SEMA3F, BEST1, C20orf181

Disease: Choroidal retinal neovascularization
UMLS: C0271066
